# enriched in T cells (II) (M223)

Organism: Homo sapiens
Source: Blood transcription modules (Li and others, 2014)

Genes (13):
CD40LG, CLEC2D, DENND2D, DPP4, FGFBP2, HOPX, LBH, LOC439949, LRRN3, PLEKHF1, SLC38A1, TC2N, TRGC2
